Gene set: embryonic structure
Species: Danio rerio
Database: FishEnrichr library Anatomy GeneRIF Predicted zscore
Set type: genes predicted for the term from their co-expression with genes already linked to it

Genes (26):
alcamb, amotl2a, boc, cdh2, cdon, cemip2, dld, fgf3, foxa2, foxc1a, frem1b, gli2a, gli2b, gpc4, lamb1a, neurog1, notch3, nrarpa, ptch2, sec31a, smo, vangl2, wls, wnt5b, yap1,
znf503
